Organism: Mus musculus
Source: Enrichr library TargetScan microRNA 2017
Set type: predicted targets of a microRNA
Resource: http://www.targetscan.org/

Genes (1349):
4833439L19Rik A4gnt Aagab Abca1 Abca8b Abcg2 Abhd17c Abhd2 Abhd5 Abi2 Abl2 Abtb1 Acap2 Acbd3 Acer2 Acrv1 Acsl1 Acsl6 Actc1 Acvr1c Acvr2a Acvr2b Adam22 Adamts5 Adamtsl1
Adat2 Adcy3 Adcyap1 Adgrg6 Adora2a Adra2b Ago4 Agpat5 Ahi1 Aif1l Airim Ak4 Akap1 Akt3 Alkbh8 Als2 Ambn Amer1 Amigo1 Amigo2 Ampd2 Ank Ankrd13a Ankrd50 Ankrd6
Ano10 Ano3 Anxa4 Ap1ar Ap3s1 Ap4e1 Aph1b Aplnr Arfip1 Arg2 Arhgap23 Arhgap24 Arhgap5 Arhgef6 Arid4b Arih2 Ark2c Arl2 Arl3 Arl4a Arnt Arnt2 Arpc5 Ascc3 Asf1a
Asph Atf3 Atf5 Atf7 Atf7ip2 Atg12 Atg4c Atg7 Atl1 Atoh8 Atp11c Atp13a3 Atp1a1 Atp1b4 Atp2b2 Atp6ap1 Atp6v1c1 Atp6v1g1 Atp7a Atrn Atxn1l Atxn2 Atxn7l3b Aurka B3gnt2
Bach2 Bag4 BAGE2 BAGE3 BAGE4 BAGE5 Baz2a Bcam Bcat1 Bche Bcl10 Bcl11a Bclaf1 Bhlhb9 Bhlhe40 Bhmt2 Bmp3 Bmper Bmpr2 Bnc2 BOD1L1 Bok Bpnt2 Bptf Brms1
Brsk2 Brwd1 Brwd3 Btbd7 Btg1 C10ORF76 C11ORF95 C12ORF74 C14ORF119 C14ORF37 C15ORF39 C15ORF52 C16ORF52 C16ORF62 C17ORF100 C19ORF48 C1galt1 C3ORF70 C5ORF63 C5ORF64 C6ORF222 C8a C8ORF34 Ca11 Ca5b
Caap1 Cacfd1 Cacna1b Cacna1c Cacna1g Cacnb4 Cadm2 Calca Calcr Caln1 Calu Camk2d Camk2n1 Camkk1 Capn5 Capn9 Caprin1 Carnmt1 Cask Casp2 Casz1 Catsper2 Cbfa2t2 Cbl Cbll1
Cbr4 Cbx1 Cbx5 Ccdc102a Ccdc112 Ccdc127 Ccdc136 Ccdc141 Ccdc68 Ccdc80 Ccer1 Ccl11 Ccn4 Ccng2 Ccnyl1 Ccp110 Ccr6 Ccser1 Cct6a Cd177 Cd200r1 Cd276 Cd28 Cd2ap Cd320
Cd40lg Cd44 Cd47 Cd83 Cdc25a Cdc37l1 Cdh26 Cdh6 Cdh8 Cdip1 Cdk15 Cdk5r2 Cdk5rap2 Cdkl4 Cds2 Cdv3 Celf1 Celf2 Cenatac Cenpp Cerk Cfl2 Cggbp1 Cgnl1 Champ1
Chic1 Chml Chordc1 Chrna10 Chst10 Chst11 Cibar1 Cilk1 Clasp1 Clcn5 Clip4 CLLU1OS Clmn Clp1 Clspn Clvs1 Cmtm4 Cnbp Cnep1r1 Cnksr3 Cnot6l Cnpy4 Cntn3 Cntrl Cog5
Cog8 Col19a1 Col4a4 Commd6 Coxfa4 Cpeb3 Cplx2 Cpne3 Cpsf6 Crebzf Csde1 Csmd1 Csnk1a1 Csrnp3 Cstf2t Ctbp2 Ctdsp2 Ctdspl2 Ctnnd1 Ctxn1 Cxadr Cxcl11 Cxcl13 CXORF57 Cyfip1
Cyp26a1 Cyp27b1 Cyth3 D630045J12Rik Dach1 DCANP1 Dcp2 Dcun1d3 Dcun1d4 Dcun1d5 Dcx Dek Des Dgcr8 Dgkb Dhdds Dhfr Dhtkd1 Dhx36 Dipk1a Disc1 Disp3 Dkk2 Dlg1 Dlg5
Dlgap1 Dlx4 Dmrtc2 Dnah5 Dnaja1 Dnaja2 Dnajb12 Dnajc16 Dph3 Dph6 Dsel Dtna Dusp4 Dusp6 Dusp7 Dynlt5 E2f7 Ednrb Efnb1 Egln1 Eid1 Eif1ax Eif4e3 Eif4ebp2 Eif5
Eif5a2 Ell Ell2 Elovl2 Elovl4 Elovl7 Emb Eme1 Enc1 Enkur Entrep1 Eomes Epas1 Epb41l1 Epha1 Eps8l2 Erbin Erc1 Ercc4 Ercc6l Erich3 Ermn Ero1b Esco2 Esrp1
Esyt1 Etfrf1 Etnk1 Ets2 Etv1 Eva1a Exoc5 Exoc8 Extl3 Eya1 Eya4 F5 Fa2h Fabp3 Fam107b Fam120a Fam120c FAM133A Fam13a Fam13c Fam167a Fam169a Fam220a Fam241a Fam81b
Fam91a1 Faxc Fbxo28 Fbxo40 Fdxacb1 Fen1 Fermt2 Fgd4 Fgf12 Fgf2 Fgl2 Fkrp Fli1 Flrt3 Flt1 Fndc3b Fndc5 Fndc7 Foxc1 Foxj2 Foxn2 Foxn3 Foxp1 Foxp4 Frem2
Frmd4b Fubp1 Fundc2 Fut1 FUT10 Fut9 Fzd5 Fzd8 G3bp2 G6pc2 Gab1 Gabarapl2 Gabra1 Gabrp Gal3st3 Galk2 Galnt15 Gatd1 Gcm2 Gcnt3 Gdap2 Gem Gfod1 Gfra1 Ghrhr
Gid8 Gja3 Gjb2 Glcci1 Glipr1 Glra4 Glrb Gm14569 Gmfb Gnai3 Gng4 Gnpda2 Golm2 Golt1b Gpat4 Gpc1 Gpc6 Gpm6b Gpr137b Gpr137c Gpr173 Gpr39 Gpr65 Gprin3 Gramd1c
Gramd2b Gria3 Grik3 Grin2a Grsf1 Gspt1 Gsta3 Gsta5 Guf1 Gulp1 H2ax H3f3a H3f3b Hars2 Haus6 Heatr6 Helz Hibadh Hif1a Hif1an Hip1r Hivep2 Hjv Hmcn1 Hnf4g
Hnrnpa2b1 Hnrnpa3 Hnrnpdl Hnrnpu Hnrnpul2 Hook3 Hormad1 Hoxb13 Hoxd13 Hs2st1 Hs3st5 Hs6st2 Hs6st3 Hspa5 Htr2c Htra1 Hyal3 Hycc2 Ibsp Icos Ide Ier2 Ifna10 IFNA17 Ift38
Ift70b Igf2bp1 Ikzf2 Ikzf4 Il13ra1 Il1rap Il20ra Il2ra Il3 Impact Ino80d Inpp5f Insm1 Insr Ints6 Ip6k2 Ipo7 Ipp Iqgap1 Iqschfp Iqsec3 Ireb2 Irf5 Irgq Irs1
Irx2 Itch Itgae Itgam Itgb1 Itgb8 Itih5 Itpk1 Itpr2 Itpripl2 Jag1 Jkamp Jrk Katnbl1 Kbtbd6 Kcna1 Kcna3 Kcna6 Kcnab2 Kcnc1 Kcne5 Kcnh1 Kcnh8 Kcnj10 Kcnj2
Kcnma1 Kcnq5 Kctd10 Kctd4 Kctd9 Kdf1 Kdg4 Kdm1b Kdm7a KIAA0408 KIAA0895 KIAA1147 Kif2a Kif3a Kirrel1 Klf12 Klf13 Klf3 Klhl2 Klhl29 Kmt2a Kmt5b Kpna1 Krt80 KRTAP4-11
Ksr2 Ktn1 L2hgdh Lacc1 Lamc1 Lamp2 Lancl3 Larp1 Ldlrad4 Lepr Lgals8 Lhfpl3 Lhx6 Lifr LIMS3 LIMS4 Lin28b Lin52 Llph Lman1 Lmbr1 Lmo4 Lmod2 Lox Lpin1
Lpin2 Lpp Lrch3 Lrif1 Lrp2bp Lrrc55 Lrrc58 Lsamp Macc1 Macrod2 Mafg Mageb18 Mageb2 Mageb4 Magi3 Man1a2 Map1b Map1lc3b Map2k1 Map3k1 Map3k2 Map3k21 Map7d2 Map9 Mapk1
Mapk1ip1l Mapk9 Mapre2 MARC2 Marchf1 Marchf5 Mat2a Mbd2 Mbnl1 Mbtd1 Mbtps1 Mcf2 Mcph1 Mcts1 Mecr Mef2a Megf10 Meis1 Mettl21a Mettl8 Mex3c Mfsd6 Mgat4a Mia3 Mib1
Micu3 Mid2 Mipol1 Mkrn2 Mlf2 Mllt6 Mmachc Mmd Mob1b Mon2 Mpeg1 Mpo Mpp7 Mpped2 Mpzl1 Mrc2 Mreg Mrpl49 Mrpl50 Mrps14 Mrps25 Mrps30 Mrs2 Ms4a14 Ms4a8a
Msh4 Msi2 Mtcl3 Mtdh Mtf2 Mtfp1 Mtfr1 Mtmr11 Mtmr12 Mtpn MTRNR2L1 Mturn Mtx3 Mxd4 Mxi1 Mycbp2 Mycl Myef2 Mylk Mylk3 Mylk4 Myo5c Myoc Myocd Myoz2
Myrf Myzap Mzt1 N4bp1 Naaladl2 Nap1l1 Nap1l3 Napg Nars2 Nav3 Ncald Ncam1 Ncapg Nceh1 Ncoa4 Ndel1 Ndnf Ndufaf7 Ndufb6 Nebl Nedd8 Negr1 Neil2 Nek9 Neto1
Nexmif Nfat5 Nfatc1 Nfia Nfib Nfyb Nherf4 Nhsl1 Niban1 Nin Nip7 Nipal1 Nipsnap2 Nipsnap3b Nkain2 Nkiras2 Nlrc3 Nlrx1 Nmnat2 Nmrk1 Noc3l Nol10 Nova1 Npnt Cnp
Nr1d2 Nr2c2 Nr2c2ap Nr3c1 Nr4a3 Sf1 Nr5a2 Nsd1 Nsl1 Nsmce3 Nsun7 Nt5c2 Nt5dc1 Ntrk2 Nubp2 Nucks1 Nudt12 Nudt16 Nudt3 Nufip2 Numb Nup214 Nup58 Nyap2 Odf2
Odf2l Olfm4 Olig1 Onecut2 Opa1 Opn5 Oprk1 Oprm1 Osbpl3 Osbpl6 Osmr Otc Pabir2 Palb2 Pank1 Papola Papolg Paqr8 Parp8 Patj Pax1 Pax6 Pcdh10 Pcdh15 Pcdh19
Pcdh7 Pcdh9 Pcdha1 Pcdha10 Pcdha11 Pcdha12 Pcdha2 Pcdha3 Pcdha4 Pcdha5 Pcdha6 Pcdha7 Pcdha8 Pcdha9 Pcdhac1 Pcdhac2 Pcdhb13 Pcdhb3 Pclo Pdc Pdcd10 Pdcd2 Pde10a Pde11a Pde4dip
Pdf Pdgfc Pdia6 Pdik1l Pdlim3 Pdlim5 Pdpk1 Peak1 Peli2 Pgap1 Pgap4 Phactr2 Phex Phf13 Phf19 Phf2 Phf20 Phf20l1 Phip Phtf2 Pi15 Pi4k2b Picalm Pik3c2a Pik3r3
Pikfyve Pim3 Pja2 Pkm Pkn2 Pkp1 Pkp4 Pla2g3 Pla2g4c Plcb1 Plcb3 Plcxd3 Plek Plekha2 Plekha6 Plekhg5 Plpp6 Plxna1 Plxna4 Pnn Pofut1 Polr1a Polr2m Popdc3 Pou2f1
Pou4f2 Ppic Ppm1b Ppm1e Ppp1cc Ppp1r2 Ppp1r9a Ppp2r2a Ppp4r3b Ppp6c Ppp6r3 PQLC2L Prepl Prickle2 Prkca Prkcb Pkd1 Prkg2 Prlr Proc Prps1 Prr11 Prr27 Prrg4 Psd3
Psip1 Ptar1 Ptbp3 Ptchd1 Pten Tep1 Ptgr3 Ptp4a1 Ptpdc1 Ptpmt1 Ptpn14 Ptpn9 Ptprd Ptprq Ptprr Ptprz1 Pura Purb Pygb Qki Qser1 R3hcc1l Rab14 Rab18 Rab30 Rab36
Rab5a Rab9 Rad21 Rag1 Ralyl Ranbp17 Rap2a Raph1 Rasl11a Rassf3 Rbak Rbbp4 Rbbp7 Rbfox1 Rbfox2 Rbfox3 Rbm18 Rbm20 Rbm27 Rbm5 Rbms1 Rbms2 Rbmxl2 Rcor1 Pan2
Reck Relch Rer1 Rexo1 Rgmb Rgs1 Rgs17 Rgs7bp Rhbdd1 Rhobtb1 Rhod Rhpn2 Rictor Rimbp3 RIMBP3B RIMBP3C Rimkla Rimklb Rims3 Cck Rnf13 Rnf138 Rnf144a Rnf150 Rnf182
Rora Rpa3 Rpgrip1l Rpl28 Rprd1a Rprd2 RPS10-NUDT3 Rps19bp1 Rps6ka5 Rps6ka6 Rps6kb1 Rrm2b Rspo2 Rsu1 Rtcb Rtl4 S1pr1 Samd12 Sarm1 Sass6 Saxo2 Sbno1 Sc5d Scaf11 Scai
Schip1 Scml4 Scn7a Scn9a Scrn1 Sdc3 Sdhaf3 Sec23ip Sec24a Sec31b Sec63 Seh1l Selenoi Sema3c Sema4a Senp5 Senp6 Sephs2 Sla Septin8 Serinc3 Sertm1 Sesn1 Sfmbt2 Sgcd
Sgms1 Sgpp1 Sgtb Sh2d4b Sh2d7 Sh3glb2 Sh3tc2 Shisa2 Shisal1 Shmt1 Shroom4 Siah3 Sike1 Sil1 Ska2 Skp1 Slbp Slc11a1 Slc12a6 Slc12a8 Slc13a1 Slc13a4 Slc15a2 Slc15a4 Slc17a7
Slc1a2 Slc1a3 Slc1a4 Slc1a5 Slc24a4 Slc25a11 Slc25a12 Slc25a15 Slc25a16 Slc25a21 Slc25a23 Slc25a31 Slc25a40 Slc26a2 Slc26a7 Slc28a3 Slc2a2 Slc30a10 Slc30a4 Slc31a1 Slc34a1 Slc35a5 Slc35c1 Slc35g2 Slc38a12
Slc39a11 Slc41a2 Slc43a3 Slc4a7 Slc5a12 Slc5a3 Slc5a6 Slc5a9 Slc6a20b Slc6a6 Slc7a14 Slco2a1 Slitrk4 Sltm Smad2 Smad3 Smc1a Smc5 Smc6 Smco3 Smdt1 Smg1 Smim15 Smim5 Smyd5
Snap25 Snx18 Snx19 Socs5 Sox3 Sox7 Spag16 Spata18 Spata6 Specc1l Speg Sphkap Spock1 Spopl Spred1 Spry1 Sptb Sptlc2 Sptlc3 Srek1 Srgap2 Srgap3 Srsf1 Srsf2 Srsf7
Ssh1 Ssr1 Ssr2 St7l St8sia4 Steap2 Steap3 Stk10 Stk26 Stk35 Stox1 Strip2 Strn Styx Sun2 Suz12 Syndig1 Synpo2 Syt9 Tab3 Tafa1 Taok1 Tbc1d12 Tbc1d14 Tbl1x
Tbl1xr1 Tbx21 Tcf24 Tcf4 Tdp1 Tenm4 Tent4b Tent5b Tes Tfap4 Tfcp2l1 Tfdp2 Tfg Tgif2 Thsd4 Thumpd1 Tiam1 Timcc Tiprl Tlcd4 Tle3 Tmbim4 Tmem100 TMEM105 Tmem106b
Tmem120b Tmem121b Tmem143 Tmem144 TMEM155 Tmem168 Tmem169 Tmem215 Tmem255a TMEM257 Tmem33 Tmem37 Tmem53 Tmem64 Tmod2 Tmpo Tmprss11b Tnfrsf8 Tnfsf15 Tnfsf4 Tnik Tnks2 Tnni1 Tnpo1 Tnrc6c
Tox3 TP63 Tpd52 Tpm3 Tppp Traf6 Trank1 Trdmt1 Trhde Trib2 Trim13 Trim33 Trmt9b Trp53inp1 Trpm5 Trps1 Tsc22d2 Tshz1 Tspan15 Tspan18 Tspan2 Tspyl4 Ttc3 TTC30A Ttc32
Ttc39a Ttc39c Ttc7 Ttll5 Ttpal Ttr Tub Tubb2b TVP23C Tyro3 U2surp Ubd Ube2d1 Ube2d3 Ube2e1 Ube2g1 Ube2m Ube2n Ube2q1 Ube4a Ubn1 Ubn2 Ubqln1 Ubxn2a Ubxn6
Ubxn7 Uchl5 Unc119 Unc5cl Ush2a Usp13 Usp15 Usp16 Usp25 Usp4 Utrn Uts2b Vangl2 Vapb Vat1l Vav3 Vbp1 Vcf1 Vcpip1 Vdr Vgll3 Vma21 Vmac Vnn1 Vrk1
Vsir Vwa5a Wasf3 Wasl Wbp2nl Wdcp Wdfy1 Wdr20 Wdr36 Wdr82 Wipf2 Wnt1 Wnt2 Wrap73 Wwtr1 Xkr5 Xpnpep2 Xpo7 Xpr1 Xrn1 Xylt1 Yipf4 Yipf6 Ypel2 Ythdc2
Ywhah Zbtb1 Zbtb11 Zbtb24 Zbtb34 Zbtb39 Zbtb41 Zbtb43 Zbtb44 Zbtb6 Zcchc8 Zdhhc17 Zdhhc20 Zeb2 Zfhx4 Zfp24 Zfp260 Zfp280c Zfp280d Zfp287 Zfp423 Zfp451 Zfp512 Zfp618 Zfp641
Zfp661 Zfp664 Zfp689 Zfp704 Zfp804a Zfr Zkscan3 Zkscan8 Zmiz1 Zmym2 ZNF169 ZNF274 ZNF275 ZNF397 ZNF572 ZNF623 ZNF781 ZNF80 Znrf3 Zpld1 Zscan30 Zxdc Zyg11b

Gene set: mmu-miR-3472
